# RNA-DNA hybrid ribonuclease activity

Organism: Pseudomonas aeruginosa PAO1
Source: Gene Ontology annotations
Aspect: molecular function
Evidence codes: IBA biological aspect of ancestor; IEA electronic annotation

Catalysis of the endonucleolytic cleavage of RNA in RNA-DNA hybrids to 5'-phosphomonoesters.

Genes annotated directly (2):
- rnhA (ribonuclease HI): enables, IEA; IBA
- rnhB (ribonuclease HII): enables, IEA; IBA

Identifier: GO:0004523
Synonyms: calf thymus ribonuclease H activity; ribonuclease H activity; RNase H activity
Parent terms: is a RNA endonuclease activity producing 5'-phosphomonoesters, hydrolytic mechanism
